Organism: Xenopus tropicalis
Source: Gene Ontology annotations
Aspect: molecular function
Evidence codes: IEA electronic annotation

Genes annotated directly (1):
- trmt11 (tRNA methyltransferase 11 homolog): enables, IEA

GO term: tRNA (guanine(10)-N2)-methyltransferase activity
Catalysis of the reaction: guanosine(10) in tRNA + S-adenosyl-L-methionine = H+ + N(2)-methylguanosine(10) in tRNA + S-adenosyl-L-homocysteine.
Identifier: GO:0160102
Synonyms: tRNA (guanine(10)-N(2))-methyltransferase activity; tRNA (guanosine(10)-N(2))-methyltransferase activity
Parent terms: is a N-methyltransferase activity; is a tRNA (guanine) methyltransferase activity
